negative regulation of behavior (GO:0048521)
Drosophila melanogaster, FlyEnrichr library GO Biological Process 2018

Set type: genes annotated to a Gene Ontology biological process

Genes (12):
- Dop1R2 (Dopamine 1-like receptor 2)
- Fbxl4 (F box and leucine-rich-repeat gene 4)
- Ilp2 (Insulin-like peptide 2)
- InR (Insulin-like receptor)
- Ktl (Kctd12-like)
- Lk (Leucokinin)
- Lkr (Leucokinin receptor)
- Pi3K92E (Phosphatidylinositol 3-kinase 92E)
- ppk (pickpocket)
- RYa (RYamide)
- sand (sandman)
- trsn (translin)
